Gene set: UDP-glucosyltransferase activity (GO:0035251)
Species: Caenorhabditis elegans
Database: WormEnrichr library Coexpression Predicted GO Molecular Function 2018
Set type: genes predicted for the term from their co-expression with genes already linked to it

Genes (146):
abt-4, AC3.5, ace-2, acl-7, acox-1.4, acox-1.6, ads-1, alh-11, alh-12, alh-3, alh-6, apy-1, azin-1, B0303.11, B0395.3, bar-1, bcat-1, best-14, bli-3, C14H10.3, C18B2.5, C26B9.5, C38H2.2, cest-26, cpna-1,
cpz-2, csq-1, ctl-2, ctsa-1.1, ctsa-2, ctsa-3.1, dapk-1, dhcr-24, dhs-3, dnbp-1, dpyd-1, eat-17, eat-6, egl-15, elo-3, eppl-1, eps-8, exc-15, F35C8.5, F54D1.6, F56F10.1, fard-1, fat-6, fshr-1, fut-1,
fut-8, gba-1, gcp-2.1, gcst-1, ges-1, gldc-1, glna-1, glt-1, gly-5, gly-8, gob-1, gon-1, gon-2, got-1.2, gsnl-1, gst-36, gta-1, H03A11.2, haf-4, haf-9, hex-2, him-4, hmit-1.3, hpd-1, hyl-2,
inx-16, ipgm-1, itr-1, K02F3.2, kcc-1, kcc-2, ketn-1, klp-4, lev-11, lrp-1, mbl-1, mca-3, mct-3, mct-4, mop-25.1, mrp-1, mrp-3, mxl-3, nep-2, nhl-1, nhx-2, nhx-4, nhx-8, nkb-3, pbo-4,
pcp-1, pcp-2, pcp-3, pde-6, pept-3, pgp-3, phy-2, pmt-1, prdh-1, ptc-3, R07E3.1, R08F11.1, sma-10, sma-5, smd-1, spl-1, spl-3, T04B8.5, T16G12.1, tax-6, tdo-2, tpi-1, tps-2, trak-1, tub-2,
ugt-17, ugt-6, unc-116, unc-22, unc-68, unc-82, uso-1, vglu-2, vha-11, vha-16, vha-5, vha-6, Y16B4A.2, Y32F6A.4, Y32F6B.1, Y47G6A.5, Y70G10A.3, Y7A5A.1, Y92H12A.2, zipt-13, zipt-2.1
